oculomotor nerve formation
Rattus norvegicus, Gene Ontology annotations

The process that gives rise to the oculomotor nerve. This process pertains to the initial formation of a structure from unspecified parts. This motor nerve innervates all extraocular muscles except the superior oblique and the lateral rectus muscles. The superior division supplies the levator palpebrae superioris and superior rectus muscles. The inferior division supplies the medial rectus, inferior rectus and inferior oblique muscles. This nerve also innervates the striated muscles of the eyelid. Pupillary constriction and lens movement are mediated by this nerve for near vision. In the orbit the inferior division sends branches that enter the ciliary ganglion where they form functional contacts (synapses) with the ganglion cells. The ganglion cells send nerve fibers into the back of the eye where they travel to ultimately innervate the ciliary muscle and the constrictor pupillae muscle.

Identifier: GO:0021623
Parent terms: is a cranial nerve formation; part of oculomotor nerve morphogenesis
Aspect: biological process
Evidence codes: ISO sequence orthology; ISS sequence or structural similarity

Genes annotated directly (2):
- Phox2a (paired-like homeobox 2a): involved in, ISO
- Tfap2a (transcription factor AP-2 alpha): involved in, ISS; ISO
